increased erythrocyte clearance
Mus musculus (genes given as human orthologs), Harmonizome dataset MPO Gene-Phenotype Associations

increased elimination of aging erythrocytes from the body by autoregulatory mechanisms, often expressed as half-life (Mammalian Phenotype Ontology, MP_0010035)

Link: http://www.informatics.jax.org/searches/Phat.cgi?id=MP:0010035
Set type: phenotype
Association: gene-phenotype associations from phenotyping studies of knockout mice
Measurement: association by various assays depending on phenotype

Genes (7):
- ANK1 (ankyrin 1)
- PKLR (pyruvate kinase L/R)
- PRKAG1 (protein kinase AMP-activated non-catalytic subunit gamma 1)
- PRKG1 (protein kinase cGMP-dependent 1)
- SLC11A2 (solute carrier family 11 member 2)
- SPTA1 (spectrin alpha, erythrocytic 1)
- SPTB (spectrin beta, erythrocytic)
